GO term: cellular response to growth factor stimulus
Species: Mus musculus
Database: Gene Ontology annotations
Description: Any process that results in a change in state or activity of a cell (in terms of movement, secretion, enzyme production, gene expression, etc.) as a result of a growth factor stimulus.
Identifier: GO:0071363
Parent terms: is a response to growth factor; is a cellular response to endogenous stimulus
Child terms with annotated genes: cellular response to hepatocyte growth factor stimulus (17); cellular response to vascular endothelial growth factor stimulus (43); cellular response to platelet-derived growth factor stimulus (36); neurotrophin signaling pathway (30); cellular response to fibroblast growth factor stimulus (76); cellular response to epidermal growth factor stimulus (50); cellular response to transforming growth factor beta stimulus (162); cellular response to BMP stimulus (111); cellular response to nerve growth factor stimulus (54); cellular response to glial cell derived neurotrophic factor (2)
Aspect: biological process
Further genes annotated only to more specific terms: 444
Evidence codes: IBA biological aspect of ancestor; IDA direct assay; IEA electronic annotation; IMP mutant phenotype; ISO sequence orthology; ISS sequence or structural similarity

Genes annotated directly (34):
- Ehd4 (EH-domain containing 4): involved in, ISO; IEA
- Ppp2r5d (protein phosphatase 2, regulatory subunit B', delta): acts upstream of or within, ISO PMID:19029245
- Stat5b (signal transducer and activator of transcription 5B): involved in, IDA PMID:20639532
- Tgfb3 (transforming growth factor, beta 3): acts upstream of or within, IDA PMID:7848824
- Mir219a-1 (microRNA 219a-1): acts upstream of or within, IDA PMID:20223197
- Myog (myogenin): acts upstream of or within, IDA PMID:15322112
- Mir219a-2 (microRNA 219a-2): acts upstream of or within, IDA PMID:20223197
- Cib1 (calcium and integrin binding 1): involved in, IDA PMID:17975111; IDA PMID:22128142; IBA
- Tgfb1 (transforming growth factor, beta 1): acts upstream of or within, IDA PMID:7848824
- Map2k5 (mitogen-activated protein kinase kinase 5): involved in, ISO; IEA
- Sparc (secreted acidic cysteine rich glycoprotein): acts upstream of or within, IDA PMID:7848824
- Akt1 (Akt serine/threonine kinase 1): acts upstream of or within, IDA (occurs in fibroblast) PMID:19744960 | involved in, IMP PMID:23684622; IMP PMID:26235620
- Mir26b (microRNA 26b): acts upstream of or within, IDA PMID:20223197
- Bmp2 (bone morphogenetic protein 2): acts upstream of or within, IDA PMID:7848824
- Nos1 (nitric oxide synthase 1, neuronal): involved in, IMP PMID:16427017
- Bmpr1b (bone morphogenetic protein receptor, type 1B): involved in, IDA PMID:24129431; IBA
- Gas6 (growth arrest specific 6): acts upstream of or within, IMP (occurs in erythroblast) PMID:18188450; IDA PMID:8336730
- Mir138-1 (microRNA 138-1): acts upstream of or within, IDA PMID:20223197
- Egfr (epidermal growth factor receptor): acts upstream of or within, IDA PMID:8702723
- Pax9 (paired box 9): acts upstream of or within, IDA PMID:9244299
- Insr (insulin receptor): acts upstream of or within, IDA (occurs in fibroblast) PMID:19744960
- Ripk1 (receptor (TNFRSF)-interacting serine-threonine kinase 1): involved in, IMP PMID:20125124
- Mir103-2 (microRNA 103-2): acts upstream of or within, IDA PMID:20223197
- Bmp4 (bone morphogenetic protein 4): acts upstream of or within, IDA PMID:7848824
- Ntrk1 (neurotrophic tyrosine kinase, receptor, type 1): acts upstream of or within, ISO PMID:19029245
- Mir338 (microRNA 338): acts upstream of or within, IDA PMID:20223197
- Mir103-1 (microRNA 103-1): acts upstream of or within, IDA PMID:20223197
- Msx2 (msh homeobox 2): acts upstream of or within, IDA PMID:7848824
- Mir138-2 (microRNA 138-2): acts upstream of or within, IDA PMID:20223197
- Mir181d (microRNA 181d): acts upstream of or within, IDA PMID:20223197
- Ibsp (integrin binding sialoprotein): acts upstream of or within, IDA PMID:7848824
- Creb1 (cAMP responsive element binding protein 1): involved in, IDA PMID:16427017
- Ppp2r5b (protein phosphatase 2, regulatory subunit B', beta): acts upstream of or within, ISO PMID:19029245
- Dtymk (deoxythymidylate kinase): acts upstream of or within, IDA PMID:8845311

Genes annotated directly: involved in, ISS; IEA; ISO (7):
Cpne3 Ctnnb1 Erbb2 Rack1 Rps6kb1 Shc1 Uri1

Genes annotated directly: involved in, IBA (12):
- Acvr1 (activin A receptor, type 1)
- Acvr1b (activin A receptor, type 1B)
- Acvr1c (activin A receptor, type IC)
- Acvr2a (activin receptor IIA)
- Acvr2b (activin receptor IIB)
- Acvrl1 (activin A receptor, type II-like 1)
- Amhr2 (anti-Mullerian hormone type 2 receptor)
- Bmpr1a (bone morphogenetic protein receptor, type 1A)
- Bmpr2 (bone morphogenetic protein receptor type 2)
- Sphk1 (sphingosine kinase 1)
- Tgfbr1 (transforming growth factor, beta receptor I)
- Tgfbr2 (transforming growth factor, beta receptor II)

Genes annotated directly: involved in, IEA (15):
- Fyn (Fyn proto-oncogene, Src family tyrosine kinase)
- Smad3 (SMAD family member 3)
- Mdm2 (MDM2 proto-oncogene)
- Crkl (Crk like proto-oncogene, adaptor protein)
- Smad9 (SMAD family member 9)
- Dusp22 (dual specificity phosphatase 22)
- Angpt2 (angiopoietin 2)
- Smad5 (SMAD family member 5)
- Cat (catalase)
- Tgif1 (TGFB-induced factor homeobox 1)
- Oprd1 (opioid receptor, delta 1)
- Map1b (microtubule-associated protein 1B)
- Smad1 (SMAD family member 1)
- Fez1 (fasciculation and elongation protein zeta 1)
- Fst (follistatin)

Genes annotated directly: involved in, IEA; ISO (5):
- Mapk7 (mitogen-activated protein kinase 7)
- Twf2 (twinfilin actin binding protein 2)
- Htra2 (HtrA serine peptidase 2)
- Emd (emerin)
- Klf4 (Kruppel-like transcription factor 4 (gut))

Genes annotated directly: involved in, ISO (6):
- Prmt5 (protein arginine N-methyltransferase 5)
- Plk5 (polo like kinase 5)
- Mef2c (myocyte enhancer factor 2C)
- Slc4a7 (solute carrier family 4, sodium bicarbonate cotransporter, member 7)
- Pdgfb (platelet derived growth factor subunit B)
- Lrp2 (low density lipoprotein receptor-related protein 2)
